Organism: Homo sapiens
Source: Blood transcription modules (Li and others, 2014)

Genes (10):
IL32, SDK2, PTK2, SELL, CD24, CXCL13, VAV1, CCR7, CD72, AFDN

Module: cell adhesion (lymphocyte homing) (M21)
